# NONHSAG041208

Organism: Homo sapiens
Source: miEAA, NPInter mature

microRNAs (9):
- hsa-miR-134-5p
- hsa-miR-208a-3p
- hsa-miR-208b-3p
- hsa-miR-3118
- hsa-miR-326
- hsa-miR-330-3p
- hsa-miR-493-5p
- hsa-miR-499a-3p
- hsa-miR-758-3p
